Paul-Chao neurodevelopmental syndrome
Mus musculus, Alliance of Genome Resources disease annotations

An autosomal dominant intellectual developmental disorder characterized by global developmental delay, delayed walking, variably impaired intellectual development, and poor or absent speech that has material basis in heterozygous mutation in the PPFIA3 gene on chromosome 19q13.

Identifier: DOID:0070823
Synonyms: INTELLECTUAL DEVELOPMENTAL DISORDER WITH IMPAIRED SPEECH, DYSMORPHIC FACIES, AND BEHAVIORAL ABNORMALITIES; NEDPACH; PPFIA3-RELATED NEURODEVELOPMENTAL DISORDER
Parent terms: is a autosomal dominant intellectual developmental disorder; is a syndrome
Evidence codes: IEA electronic annotation

Associated genes (1):
- Ppfia3 (protein tyrosine phosphatase, receptor type, f polypeptide (PTPRF), interacting protein (liprin), alpha 3): implicated via orthology, IEA based on PPFIA3 (Hsa)
